Set: itga2b
Organism: Homo sapiens
Source: Harmonizome dataset GeneRIF Biological Term Annotations
Set type: biological term
Association: gene-biological term associations from literature-supported statements describing functions of genes
Measurement: association by literature curation
integrin, alpha 2b (platelet glycoprotein IIb of IIb/IIIa complex, antigen CD41). ITGA2B encodes integrin alpha chain 2b. Integrins are heterodimeric integral membrane proteins composed of an alpha chain and a beta chain. Alpha chain 2b undergoes post-translational cleavage to yield disulfide-linked light and heavy chains that join with beta 3 to form a fibronectin receptor expressed in platelets that plays a crucial role in coagulation. Mutations that interfere with this role result in thrombasthenia. In addition to adhesion, integrins are known to participate in cell-surface mediated signalling. [provided by RefSeq, Jul 2008] (NCBI Entrez Gene Database, 3674)

Genes (5):
ITGA2B, ITGB3, P2RY12, PTGS1, PTGS2
